craniosynostosis
Saccharomyces cerevisiae S288C, Alliance of Genome Resources disease annotations

A synostosis that results in premature fusion located in skull.

Identifier: DOID:2340
Synonyms: acrocephaly; Brachycephaly; craniostenoses; Craniostenosis; craniosynostoses; Craniosynostosis, nonsyndromic unicoronal
Parent terms: is a synostosis; is a Craniofacial Abnormalities
Child terms with annotated genes: Loeys-Dietz syndrome (1); cranioectodermal dysplasia (2); Baller-Gerold syndrome (1); Cole-Carpenter syndrome (2); brachycephaly, trichomegaly, and developmental delay (2); craniosynostosis-scoliosis syndrome (2); Antley-Bixler syndrome (1); Crouzon syndrome (13)
Evidence codes: IEA electronic annotation

Associated genes (2):
- CMP2 (calcineurin catalytic subunit A): implicated via orthology, IEA based on PPP3CA (Hsa)
- CNA1 (calcineurin catalytic subunit A): implicated via orthology, IEA based on PPP3CA (Hsa)

Further genes annotated to more specific terms (24):
CUS1 EUG1 FKH1 HRQ1 HSH49 IME2 MYO1 NCP1 ORM2 RPA135 RPA190 RPC19 RPC40 RPS23A RPS23B RPS28A RPS28B SEC12 SFB3 SNU114 TDA5 TSR2 URA1 YDL114W
